HOXA3 (homeobox A3)
Homo sapiens, ChEA3, ARCHS4 co-expression library

Content: the 300 genes whose expression follows the factor's most closely across public RNA-seq samples

Co-expressed genes (300):
HOXA5, HOXA6, HOXB3, HOXB6, HOXB5, HOXA10, HOXA9, HOXA4, DCBLD2, HOXA1, FAM30B, RPL7P1, HOXB8, HOXA2, HOXC4, FAM30C, HOXB4, HOXA7, ZNF503, HOXD3, SPINK2, GOLIM4, LRRC75A, FOXC1, MSRB3,
HOXB7, ZNF703, HOXB9, FKBP9, PDGFC, CD164, CD34, ADGRG6, HOXD11, HOXC5, NCOR2, LRRC70, MEIS1, SKAP2, HOXD9, HOXC10, HOXD10, SPANXC, RBMS3, LCN2, HOXA11, AKT1S1, HOXC6, NHSL1, ZC3H4,
NPR3, CSNK1A1, BMP3, PLCD3, TRA2A, ANGPT1, EPS8L2, CARMIL1, IRF2BP2, SAMD11, ACTN4, CASP2, PAX2, ASPH, FAM114A1, EREG, NR2F2, PRR12, PDZK1IP1, NRIP1, MEX3D, SEMA4G, CPD, SMAD3, BCL10,
HOXD4, CYTL1, AKR1C3, HOXC11, KIAA1217, ITPRIPL2, MET, HOXB2, PCBD1, TBL1XR1, ZNF602P, HOXD8, R3HDM2, IRS4, GIPC2, TBX1, HOXD13, LRP5, SIX1, PRSS57, FOXD1, RPL27, SLC17A9, HKDC1, HHEX,
CTTN, PREX1, MNX1, SHH, HNF1B, TNRC18, RPS6, SIPA1L3, SLC39A11, CDKN2A, CALM1, PSMG3, LSM12, GLIS2, CD48, ERG, HCFC1, IER5L, MTND2P5, MACROH2A1, MT-CYB, PROM1, NFIC, MT-ND4, CAV2,
PKN3, RPL14P1, CYTH1, AVP, KRTAP2-3, PROSER2, RSL1D1, SF3A2, AEBP2, KLK6, ECH1, GUCY1A1, EIF3E, IL10RA, PSMB4, ZBED3, ADNP, TNFRSF1B, SLC5A7, RPL15, CDC42EP1, ANXA2, TOP1MT, SMAP2, VCX,
HCLS1, MALL, ENTREP3, SORBS3, BAIAP2L1, GCSAML, HAUS5, PLEKHH2, SNTB1, ZFP36L2, GPX2, FOXK1, CDR2L, MTND2P28, KDELR3, MT-CO1, SAMD12, CPNE8, HK1, SCN7A, CD109, RASSF5, ULBP1, UBE2V1, PPIC,
FYB1, RBMS2, NBEAP3, RPL18A, ZBTB45P1, CAV1, CT83, BCL9L, PCBP2, IGFN1, EHD2, RWDD2B, LAMB1, EVL, RAI1, KIAA0513, IQGAP3, FNDC3B, USP22, FYN, ERF, PPM1H, PRKCB, SAA1, SEC22B,
FKBP7, PAK4, B3GNT3, TMSB4X, TARBP1, IQSEC1, ANKRD40, KLF5, GPRC5A, CMIP, RAET1K, CORO1A, SNN, BZW2, IGF2BP2, TMEM139, NHSL3, AXL, NDFIP1, ATP6V1B2, YBX3, EGFL7, AKR1B1, MAPK12, HNRNPUL1,
CD3E, ARHGAP30, BAHCC1, BICC1, PIK3R5, MT-ATP6, CAT, ITGB2, RAD52, HOXA13, SPATS2L, LAMA5, MLXIP, FGR, ADA2, MBD3L1, HCK, SMIM23, C5AR1, SLC18A3, MT-CO2, SARAF, PRKG2, MYADM, NME2,
LATS2, APBB1, MECOM, WWTR1, CCDC42, FBXO17, PXN, ANXA1, SOX12, ETDB, HNF4A, NUDT19, ETV6, NCF2, CAPZA1, CALU, SCG3, H1-0, TM4SF1, WIPF1, RASA3, CD247, SETD1A, PLEKHO2, PTEN,
IGHJ1, EPS8L3, GNG2, PPP1R16B, RPL3, SLIT2, HLA-A, OCIAD2, S100A10, EPS8, TYROBP, NLRP1, NME4, SLC39A4, PILRA, ANKRD28, MED12L, ZNF768, CHERP, MT-ND2, SSPN, FCER1G, KDELR1, PTMS, PARP3
